Organism: Homo sapiens
Source: miEAA, miRTarBase mature

microRNAs (4):
- hsa-miR-335-5p
- hsa-miR-378a-3p
- hsa-miR-1-3p
- hsa-miR-124-3p

microRNA set: MXD4
